Organism: Saccharomyces cerevisiae S288C
Source: Saccharomyces Genome Database phenotype annotations

Genes whose perturbation gives this phenotype (6):
- ATG8 (ubiquitin-like protein ATG8): null, classical genetics, early stationary phase, translocation of Vph1p into the vacuole lumen of the null mutant is defective in early stationary ph PMID:34088313
- VPS27 (ESCRT-0 subunit protein VPS27): null, classical genetics, early stationary phase, fail to deliver GFP-Pho8 to the vacuole in early stationary phase cells PMID:34088313; null, classical genetics, early stationary phase, translocation of Vph1p into the vacuole lumen of the null mutant is defective in early stationary ph PMID:34088313
- VPS36 (ESCRT-II subunit protein VPS36): null, classical genetics, early stationary phase, fail to deliver GFP-Pho8 to the vacuole in early stationary phase cells PMID:34088313; null, classical genetics, early stationary phase, translocation of Vph1p into the vacuole lumen of the null mutant is defective in early stationary ph PMID:34088313
- STP22 (ubiquitin-binding ESCRT-I subunit protein STP22): null, classical genetics, early stationary phase, fail to deliver GFP-Pho8 to the vacuole in early stationary phase cells PMID:34088313; null, classical genetics, early stationary phase, translocation of Vph1p into the vacuole lumen of the null mutant is defective in early stationary ph PMID:34088313
- VPS4 (AAA family ATPase VPS4): null, classical genetics, early stationary phase, fail to deliver GFP-Pho8 to the vacuole in early stationary phase cells PMID:34088313; null, classical genetics, early stationary phase, translocation of Vph1p into the vacuole lumen of the null mutant is defective in early stationary ph PMID:34088313
- SNF7 (ESCRT-III subunit protein SNF7): null, classical genetics, early stationary phase, fail to deliver GFP-Pho8 to the vacuole in early stationary phase cells PMID:34088313; null, classical genetics, early stationary phase, translocation of Vph1p into the vacuole lumen of the null mutant is defective in early stationary ph PMID:34088313

Phenotype: vacuolar transport: absent
Transport of proteins into the vacuole.
